Organism: Mus musculus
Source: Mouse Genome Informatics, Mammalian Phenotype annotations of single-gene genotypes

Genes whose perturbation gives this phenotype (21):
- Ifng (interferon gamma): Ifng<tm1Ts>/Ifng<tm1Ts> PMID:9794653
- Ikzf1 (IKAROS family zinc finger 1): Ikzf1<tm1Kge>/Ikzf1<+> PMID:7585946
- Cebpb (CCAAT/enhancer binding protein beta): Cebpb<tm1Vpo>/Cebpb<tm1Vpo> PMID:7744000
- tlss: tlss/tlss
- Rnf128 (ring finger protein 128): Rnf128<tm1Cdon>/Rnf128<tm1Cdon> PMID:20493730
- Lipa (lipase A, lysosomal acid type): Lipa<tm1Hodu>/Lipa<tm1Hodu> PMID:11290820
- F2r (coagulation factor II thrombin receptor): F2r<tm1Pago>/F2r<tm1Pago> PMID:18305483
- Il2 (interleukin 2): Il2<tm1Hor>/Il2<tm1Hor> PMID:7595226
- Ppp2r5a (protein phosphatase 2, regulatory subunit B', alpha): Ppp2r5a<Gt(IST13127C10)Tigm>/Ppp2r5a<Gt(IST13127C10)Tigm> PMID:29190822
- S1pr3 (sphingosine-1-phosphate receptor 3): S1pr3<tm1Jch>/S1pr3<tm1Jch> PMID:18305483
- Birc3 (baculoviral IAP repeat-containing 3): Birc3<tm1Jda>/Birc3<tm1Jda> PMID:21048983
- Il6st (interleukin 6 signal transducer): Il6st<tm1Thir>/Il6st<tm1Thir> PMID:10661409
- Prkdc (protein kinase, DNA activated, catalytic polypeptide): Prkdc<hanky>/Prkdc<hanky>
- Smad3 (SMAD family member 3): Smad3<tm1Cxd>/Smad3<tm1Cxd> PMID:10064594
- Cyp19a1 (cytochrome P450, family 19, subfamily a, polypeptide 1): Cyp19a1<tm1Esi>/Cyp19a1<tm1Esi> PMID:15314222
- Tcra (T cell receptor alpha chain): Tcra<tm1Mjo>/Tcra<tm1Mjo> PMID:7991563
- Sphk1 (sphingosine kinase 1): Sphk1<tm1Rlp>/Sphk1<tm1Rlp> PMID:18305483
- Tlr4 (toll-like receptor 4): Tlr4<tm1Aki>/Tlr4<tm1Aki> PMID:15826931
- Bpi (bactericidal permeablility increasing protein): Bpi<tm1.1Buls>/Bpi<tm1.1Buls> PMID:38457343
- Ryr2 (ryanodine receptor 2, cardiac): Ryr2<tm1.1Hnis>/Ryr2<tm1.1Hnis> PMID:25087098
- Rcbtb2 (regulator of chromosome condensation (RCC1) and BTB (POZ) domain containing protein 2): Rcbtb2<tm1.1Xyw>/Rcbtb2<tm1.1Xyw> PMID:26291700; Rcbtb2<tm1.1Xyw>/Rcbtb2<+> PMID:26291700

Phenotype: enlarged mesenteric lymph nodes
increased size of the lymph nodes located in the mesentery, of which there are 3 classes: ileocolic, juxtaintestinal mesenteric, and central superior group
Identifier: MP:0008466
Synonyms: increased mesenteric lymph node size
Parent terms: is a abnormal mesenteric lymph node morphology
